# abdominal ventral multidendritic neuron v'dap

Organism: Drosophila melanogaster
Source: Alliance of Genome Resources curated wild-type expression

Larval class III multidendritic neuron with its soma located relatively posteriorly in the dorsal (v') part of a ventral sensory cluster of an abdominal segment (Gruber et al., 2002; Orgogozo and Grueber, 2005). It develops from a common precursor with the abdominal v'es2 neuron (Brewster and Bodmer, 1995; Veling et al., 2019). It does not persist into the adult stage (Shimono et al., 2009).

Genes expressed here (3):
- ct (cut): (embryonic stage 16, immunohistochemistry) PMID:12654247
- nompC (no mechanoreceptor potential C): (third instar larval stage, in situ reporter) PMID:21931740; (larval stage, in situ reporter) PMID:20696376
- kn (knot): (embryonic stage 15, in situ reporter) PMID:21695052

Identifier: FBbt:00002533
Synonyms: v'pda
Parent terms: is a larval abdominal ventral cluster group multidendritic neuron; is a larval multidendritic class III neuron
